Microcephaly-micromelia syndrome
Homo sapiens, Orphanet rare diseases and associated genes

A rare genetic multiple congenital anomalies/dysmorphic syndrome characterized by severe intrauterine growth retardation, profound microcephaly, dysmorphic craniofacial features (such as craniosynostosis and distinctive facial appearance with short palpebral fissures, broad and beaked nose, microstomia, micrognathia, low-set ears, and short neck), and variable malformations of the limbs, especially the arms. Cardiac, gastrointestinal, and genitourinary anomalies have also been reported. Brain imaging shows gray and white matter abnormalities and hypoplastic or absent corpus callosum. The disease is commonly fatal in the fetal to neonatal period due to respiratory failure.

Identifier: ORPHA:572768
Parent terms: is a DONSON-related microcephaly-short stature-limb abnormalities spectrum

Associated genes (1):
- DONSON (DNA replication fork stabilization factor DONSON): disease-causing germline mutation(s), PMID:28191891 PMID:28630177 PMID:31191207
